GO term: cGMP biosynthetic process
Species: Xenopus laevis
Database: Gene Ontology annotations
Description: The chemical reactions and pathways resulting in the formation of cyclic GMP, guanosine 3',5'-phosphate.
Identifier: GO:0006182
Synonyms: cGMP anabolism; cGMP biosynthesis; cGMP formation; cGMP synthesis
Parent terms: is a purine ribonucleotide biosynthetic process; is a cyclic nucleotide biosynthetic process; is a cGMP metabolic process
Aspect: biological process
Evidence codes: IEA electronic annotation

Genes annotated directly (3):
- gucy1a2.S (guanylate cyclase 1, soluble, alpha 2 S homeolog): acts upstream of or within, IEA
- gucy1b1.S (guanylate cyclase 1 soluble subunit beta 1 S homeolog): acts upstream of or within, IEA
- gucy2d.S (guanylate cyclase 2D, membrane (retina-specific) S homeolog): acts upstream of or within, IEA
